microRNA set: central nervous system projection neuron axonogenesis (GO:0021952)
Species: Homo sapiens
Database: miEAA, GO Annotations indirect mature

microRNAs (52):
hsa-miR-3124-3p, hsa-miR-6791-5p, hsa-miR-514b-5p, hsa-miR-92b-3p, hsa-miR-377-3p, hsa-miR-21-5p, hsa-miR-148a-3p, hsa-miR-196a-5p, hsa-miR-30c-1-3p, hsa-miR-23b-3p, hsa-miR-128-3p, hsa-miR-17-5p, hsa-miR-4292, hsa-miR-606, hsa-miR-126-5p, hsa-miR-32-5p, hsa-miR-664b-3p, hsa-miR-4795-3p, hsa-miR-4279, hsa-miR-6083, hsa-miR-627-3p, hsa-miR-6878-5p, hsa-miR-1250-3p, hsa-miR-301a-3p, hsa-miR-579-3p,
hsa-miR-6775-3p, hsa-miR-6788-5p, hsa-miR-1237-3p, hsa-miR-6868-3p, hsa-miR-5696, hsa-miR-487a-3p, hsa-miR-1291, hsa-miR-450b-5p, hsa-miR-496, hsa-miR-526b-5p, hsa-miR-1248, hsa-miR-548aw, hsa-miR-93-5p, hsa-miR-6873-5p, hsa-miR-183-5p, hsa-miR-4742-3p, hsa-miR-92a-3p, hsa-miR-493-3p, hsa-miR-8085, hsa-miR-15b-5p, hsa-miR-527, hsa-miR-153-5p, hsa-miR-3192-5p, hsa-miR-518a-5p, hsa-miR-30c-2-3p,
hsa-miR-578, hsa-miR-6731-5p
